Organism: Homo sapiens
Source: MSigDB 2026.2.Hs, GO cellular component

Members (10):
- COL15A1 (collagen type XV alpha 1 chain)
- COL18A1 (collagen type XVIII alpha 1 chain)
- COL19A1 (collagen type XIX alpha 1 chain)
- COL28A1 (collagen type XXVIII alpha 1 chain)
- COL4A1 (collagen type IV alpha 1 chain)
- COL4A2 (collagen type IV alpha 2 chain)
- COL4A3 (collagen type IV alpha 3 chain)
- COL4A4 (collagen type IV alpha 4 chain)
- COL4A5 (collagen type IV alpha 5 chain)
- COL4A6 (collagen type IV alpha 6 chain)

Gene set: GOCC_COLLAGENOUS_COMPONENT_OF_BASEMENT_MEMBRANE
collagenous component of basement membrane
Exact source: GO:0140143
